Set: Hypobetalipoproteinemia familial
Species: Homo sapiens
Database: Enrichr library Rare Diseases GeneRIF Gene Lists
Set type: genes associated with a disease
Resource: https://www.ncbi.nlm.nih.gov/gene/about-generif

Genes (14):
SAR1B, ANGPTL3, LMAN1, LDLR, MTTP, APOB, LPL, CD1A, MCFD2, VPS13A, SPG11, SEC23B, APOE, PCSK9
